microRNA set: GTPase activity (GO:0003924)
Species: Rattus norvegicus
Database: miEAA, GO Annotations indirect mature

microRNAs (22):
- rno-miR-16-5p
- rno-miR-140-3p
- rno-miR-23a-3p
- rno-let-7d-3p
- rno-miR-200a-3p
- rno-miR-141-3p
- rno-miR-15b-5p
- rno-miR-290
- rno-miR-328a-3p
- rno-miR-124-3p
- rno-miR-23b-3p
- rno-miR-206-3p
- rno-miR-138-5p
- rno-miR-214-3p
- rno-miR-324-5p
- rno-miR-195-5p
- rno-miR-133a-5p
- rno-miR-10b-5p
- rno-miR-30e-5p
- rno-miR-382-5p
- rno-miR-181b-5p
- rno-let-7a-5p
